microRNA set: amino acid transport (GO:0006865)
Species: Mus musculus
Database: miEAA, GO Annotations indirect mature

microRNAs (54):
- mmu-let-7c-5p
- mmu-miR-10a-5p
- mmu-miR-10b-5p
- mmu-miR-1195
- mmu-miR-122-5p
- mmu-miR-124-3p
- mmu-miR-129-5p
- mmu-miR-136-5p
- mmu-miR-145a-5p
- mmu-miR-15a-5p
- mmu-miR-17-5p
- mmu-miR-181a-5p
- mmu-miR-1843a-3p
- mmu-miR-1892
- mmu-miR-1930-5p
- mmu-miR-1938
- mmu-miR-1950
- mmu-miR-212-5p
- mmu-miR-2136
- mmu-miR-26a-5p
- mmu-miR-3059-5p
- mmu-miR-3071-5p
- mmu-miR-3073a-5p
- mmu-miR-3082-5p
- mmu-miR-3089-5p
- mmu-miR-3091-5p
- mmu-miR-3097-3p
- mmu-miR-329-3p
- mmu-miR-337-3p
- mmu-miR-339-5p
- mmu-miR-344-3p
- mmu-miR-344c-3p
- mmu-miR-3473d
- mmu-miR-362-3p
- mmu-miR-370-3p
- mmu-miR-425-5p
- mmu-miR-431-5p
- mmu-miR-449a-5p
- mmu-miR-451a
- mmu-miR-470-5p
- mmu-miR-5101
- mmu-miR-5119
- mmu-miR-665-3p
- mmu-miR-669e-5p
- mmu-miR-674-5p
- mmu-miR-686
- mmu-miR-691
- mmu-miR-694
- mmu-miR-706
- mmu-miR-709
- mmu-miR-717
- mmu-miR-759
- mmu-miR-7b-5p
- mmu-miR-804
